Organism: Homo sapiens
Source: miEAA, NPInter mature

microRNAs (22):
- hsa-miR-4272
- hsa-miR-2115-3p
- hsa-miR-4282
- hsa-miR-1299
- hsa-miR-23b-3p
- hsa-miR-3121-3p
- hsa-miR-16-1-3p
- hsa-miR-1272
- hsa-miR-624-3p
- hsa-miR-376a-3p
- hsa-miR-582-3p
- hsa-miR-323a-3p
- hsa-miR-1322
- hsa-miR-586
- hsa-miR-4251
- hsa-miR-203a-3p
- hsa-miR-376b-3p
- hsa-miR-130a-3p
- hsa-miR-23a-3p
- hsa-miR-600
- hsa-miR-4277
- hsa-miR-3163

microRNA set: ZNF84
